Organism: Homo sapiens
Source: miEAA, miRPathDB WikiPathways mature

microRNAs (27):
hsa-miR-3189-5p hsa-miR-6820-5p hsa-miR-3162-3p hsa-miR-6504-5p hsa-miR-155-5p hsa-let-7e-3p hsa-miR-376b-5p hsa-miR-6874-5p hsa-miR-4633-3p hsa-miR-3188 hsa-miR-4803 hsa-miR-885-5p hsa-miR-934 hsa-miR-6882-5p hsa-miR-3684 hsa-miR-138-5p hsa-miR-221-3p hsa-miR-4674 hsa-miR-6500-5p hsa-miR-376c-5p hsa-miR-16-1-3p hsa-miR-1-3p hsa-miR-3064-5p hsa-miR-3618 hsa-miR-142-5p
hsa-miR-150-3p hsa-miR-381-5p

microRNA set: Ciliary landscape
